Disease: congenital sucrase-isomaltase deficiency
Species: Caenorhabditis elegans
Database: Alliance of Genome Resources disease annotations
Description: A carbohydrate metabolic disorder characterized by malabsorption of oligosaccharides and disaccharides that has material basis in homozygous or compound heterozygous mutation in SI on chromosome 3q26.1.
Identifier: DOID:0111633
Synonyms: congenital sucrase-isomaltose malabsorption; congenital sucrose intolerance; congenital sucrose-isomaltase malabsorption; Congenital Sucrose-Isomaltose Malabsorption; CSID; disaccharide intolerance
Parent terms: is a autosomal recessive disease; is a physical disorder; is a carbohydrate metabolic disorder
Evidence codes: IEA electronic annotation

Associated genes (2):
- aagr-2 (P-type domain-containing protein): implicated via orthology, IEA based on SI (Hsa)
- aagr-1 (P-type domain-containing protein): implicated via orthology, IEA based on SI (Hsa)
